# mmu-miR-27b-3p

Organism: Mus musculus
Source: DIANA-TarBase v9

Targets supported by HITS-CLIP (3086):
C8b, Blvra, Map3k14, Uhrf1, Brwd1, Fam20b, Nup210, Prkce, C2, Rbfox1, Kif15, Ppp2r2a, Rc3h2, Spg7, Palb2, Xndc1, Mcm2, Ipp, Rabggta, Uqcrc1, Ogdh, Kif21b, B230219D22Rik, Arrdc3, AU040320,
Klhl24, Acot9, Castor2, Lims1, Capza2, Serpinb6b, Rab8a, Egln1, Luc7l2, Cyfip1, Cox6b1, Cit, Prkd2, Mboat2, Ppp1r18, Fmr1, Cpeb3, Neu3, Layn, Gpm6a, Fam117b, Nckap1l, Cfap97, Ash1l, Kdm5c,
Kri1, Map2k1, Fggy, Rrm2, Stxbp1, Tnpo1, Cald1, Klf6, Ddx6, Ptk2, Upb1, Rora, Nup188, Edem2, Larp4b, Zzz3, Mbnl2, Ppp1r8, Erap1, Cd55, Nlk, Nln, Phpt1, Pygl, Fbxw2,
H2-T22, Ccnt2, Rab4b, Tpr, Mcph1, Zeb2, Stim2, Hp1bp3, Irf5, Pak2, Mafg, Map3k1, Atp6v0d1, Ppfibp1, Eif3f, Tm6sf1, Chd9, Emilin1, Ube2h, Rreb1, Trappc13, Jmjd1c, Spsb1, Timd2, Zfp831,
Mthfd2, Pdik1l, Scd2, Ppp3r1, Ptpn9, Eprs1, Atf2, Jade3, Crip2, Nell2, Smad5, Itgb3, Rap1b, Myl12b, Ifi44, Mmut, Trim32, Rlf, Lyar, Cap1, Srpra, Trim33, Mpeg1, Stard3nl, Ank2,
Top2b, Rgl2, Tmub1, Abl2, Maz, Mapk1, Limk2, Itsn2, Vav3, Mapk14, Crebl2, Bsdc1, Kng1, Mtf2, Atrx, Sik3, Sike1, Snx9, Sirt4, Lpl, Rngtt, Ythdc2, Stard4, Ppp2cb, Ric8a,
Cstpp1, Ifrd1, Epb41, Rbm45, Egr1, Dcxr, Cmtm4, Smchd1, Smarca2, Polr2a, Zfp955b, Mllt1, Rrp12, Samtor, Cabin1, Igf1, Mark3, Gen1, Ppan, Hnrnpu, Trim26, Ranbp2, Tnrc18, Fbxl14, Sypl1,
Umps, Kdm5b, Limch1, Slc41a2, Mmd, Knl1, Adam1a, Snrk, Gm45713, Fcho2, Helz, Med23, Vps54, Hif1a, Tor1aip1, Zc3hav1, Rev3l, Arhgap35, Scai, Alcam, Hbp1, Hcfc1, Morc2a, Man1a, Septin9,
Smarcad1, Dop1b, Ap2b1, Tap2, Sipa1l2, Fam193b, Lta, Csrnp1, Ttc39b, Mob3c, Wiz, Crybg2, Fzr1, Raph1, Epm2aip1, Smad4, Nol12, Rxylt1, Naa16, Rbsn, Tacc1, Gnas, Serp1, Trpm7, Efl1,
Crebbp, Slc7a1, Rit1, Sirt1, Nomo1, Lgr4, Dhdds, Nbr1, Zfp189, Rab6b, Acox2, Pspc1, Ptov1, Hnrnpul1, Lzts3, Zfp53, Nt5c2, Rwdd1, Apc, Gstz1, Naa12, Usp46, Gstk1, Gsta3, Rbm25,
Decr2, Med1, Mfsd6, Bdp1, Snrpb, Cd47, Anks1, Oga, Tlr3, Abhd17c, Baz2b, Dgcr8, Cpn1, Zfp26, Rnf20, Tex2, Scarb1, Nup214, Sin3b, N4bp2l2, Prmt1, Supt6, Rps14, Gmcl1, Prkar1a,
Gadd45g, Lrpprc, Ubr2, Cdk13, Zfp87, Gcc2, 1110004F10Rik, Slc9a1, Mad2l1, Sf3a3, Tspan3, Rrp1, Ago3, Asl, Gapvd1, Psd3, Mideas, Ptpn2, Zfp748, Chtf18, Wbp4, Gtf3c4, Rnf4, Nptn, Fam222b,
Gpm6b, Cnot8, Golga1, Fam111a, Pnrc1, Aspm, Cmbl, Chek1, Tmem170b, Psd4, Decr1, Gfpt2, Zc3h7a, Pde4b, Surf6, Pms1, Ptchd1, Rpgrip1l, Gstp3, Spry2, Bcl11b, Mbp, Zfp72, Myo1g, Dgcr2,
Dnmt3a, Sri, Acadsb, Eif3e, Dhx30, Ntrk3, Med17, Col18a1, Rexo2, Itgb1, Hbs1l, Dennd6a, Smyd5, Ercc6l, Sp1, Med13, Elf4, Atp5f1d, Aggf1, Zhx1, Lin52, Bcorl1, Slc35b3, Med22, Cnr1,
Dpy19l3, Ripor2, Qprt, Snrnp40, Ubr4, Ncoa2, Rnf114, Sar1a, Kat7, Arid5b, Slc35d2, Eif4b, Zdhhc21, Marchf6, Birc6, Pik3r1, Cdca7l, Ndc80, Rps6ka5, Plekhf2, Ppp3cb, Usp33, Pam, Cysltr1, Hmgn1,
Rsbn1l, Kif5b, Rttn, Laptm4a, Nars2, Prkca, Hmgcs1, Cbll1, Muc3a, Blm, Cideb, Mrps2, Nktr, Lmbrd1, Cask, Ncaph2, Disp1, Usp47, Qdpr, Fndc3a, Lman1, Casp8ap2, Acot8, Bcl2l1, Casp6,
Ppara, Col15a1, Reps2, Gpatch8, Itgb2, Pik3cb, Rp9, Slc2a3, Mrpl44, Il10rb, Dmtf1, Stag1, Cyfip2, Xpo4, Ap2s1, Cstf2, Ppp1r3b, Junb, Cdc42bpb, Mettl13, Cul5, Ppp1r12c, Dek, Smad1, Patz1,
Cd69, Npc2, Celf2, Egr3, Pou2f2, Utrn, Tyk2, Fnbp1, Gramd1b, Chd2, Hjv, Vav1, Fndc3b, Aldh8a1, Ptpn6, Vps37a, Nr2c2, Csf1, Rfc5, Pgm1, Nsrp1, Ddit4, Ywhab, Mga, Nop2,
Fchsd2, Dntt, Atp5f1b, Hmga2, Nfkb1, Hk3, Ptpn7, Emg1, Tfrc, Ei24, Ralgapa2, Ube2r2, Sox5, Cct4, Icam1, Dennd2c, Pde10a, Rab33b, Smim7, Srpk2, Ccdc186, Aftph, Rfxap, Rnf169, Rsbn1,
Appl1, Rb1cc1, Spty2d1, Cul2, Tmem183a, Hilpda, Ddx21, Bin2, Arpp19, Mvb12b, Fcgr2b, Rnf149, Arfgef2, Rapgef4, Pdha1, Clint1, Rrn3, Noc4l, Notch1, Tpcn2, Sfxn3, Slc38a4, Klhl13, Cops2, Smarcd2,
Wdr1, Pigk, Nbas, Trip4, Galnt7, Kin, Nudcd1, Mxd1, Hspbp1, Terf2, Ndufs7, Atp2a2, Nbeal2, Stk35, Ugp2, Erbb3, Pikfyve, Pfkfb1, Dcp2, Osbp, Unc13c, Mid2, Tmtc2, Ppp1r3f, Slfn5,
Nlrc5, Zfp62, Camta1, Ubxn2b, Clk2, Alas2, Trib1, Cep20, Zfp281, Parp1, Mettl9, Stoml2, Rnf144a, Mien1, Pelo, Zfp866, Txn2, Uba6, Dido1, Rest, Tirap, Myo1e, Clk4, Hao1, Inafm2,
Edrf1, Kat2b, Snx30, Pold3, Il10, Casc3, Mgat4a, Fam133b, Plk2, Ttll3, Prdm2, Cog6, Pdzd2, Hmbox1, Ckap5, Mink1, Rnh1, Cog7, Naa15, Plekha3, Gimap4, Atp11c, Serinc3, Sfmbt2, Orc5,
Slc7a11, Tnrc6a, Wasf2, Atp6v1d, Dars1, Atad2, Ubn1, Pitrm1, Hspe1-rs1, Gspt1, Fbxl6, Nadsyn1, Napg, Ctdspl, Ikzf1, 2410004B18Rik, Szrd1, Dennd5b, Stxbp2, Sgms1, Zbtb34, Pfn2, Csad, Cd180, Nid1,
Nr6a1, Hbegf, Eif2b4, Net1, Sdf2, Sval3, Slc4a11, Fbrs, Arl4c, Atxn1, Vasn, Saraf, Tnfaip2, Kif2c, Dffb, Smc4, Arhgap30, Hat1, Pptc7, Gan, Hnrnpk, Rnasel, Cadm3, Rbm12b2, Csnk1d,
Fgf13, Cobll1, Inppl1, Prdx3, Eaf1, Zyx, Snw1, Csnk1g3, Zfp91, Itgal, Scaf8, Vps35, Senp6, Harbi1, Itch, Srsf3, Arid4a, Abcc2, Hk1, Mtmr3, Atp1a1, Nr1h2, Acads, Kdm4c, Mnt,
Nedd4, Bri3bp, Ptk2b, Trim28, Gbp7, Stxbp5, Donson, Phf24, Dyrk1a, Kng2, Nek2, Tlk2, Hspa4, Rab35, Smad7, Trim24, Rara, Sec14l2, Kmt2e, Rictor, Prkcsh, Ythdf3, Yae1d1, Ids, Sema7a,
Trps1, Kpna3, Slc35a5, Ckap4, Nek6, Trim23, Ehbp1, Ctla2a, Rabgap1l, Calu, Icos, Pbrm1, Rasa3, Cnksr2, Slc25a30, Jag1, Tada1, Plec, Med15, Rmnd5a, Gnl2, Dnajb14, Ap1s2, Poldip2, Nsd1,
Smg7, Sos2, Parva, Naa60, Stc2, Stmn2, Phf14, Xiap, Eif3a, Clpx, Atrnl1, Wdhd1, Gm49368, Gtf3c2, Alg9, Psmd14, Ephx1, Nsd2, Setd2, Itprid2, Gata3, Socs5, Csnk1g1, Cct5, Mbd6,
Psap, Eif2s3y, Hycc2, Clcn3, Prlr, Gzmb, Filip1l, Vps39, Gstcd, Arhgef3, Ube4a, Meaf6, Hsd17b12, Cytip, Klf2, Spock2, Ampd3, Kdm3a, Sgcb, Eea1, Tada2b, Macroh2a1, Nup62, Itm2c, Themis,
Dnajc5, H2-Aa, Zfp729a, Zkscan1, Dhx32, Snrpc, Sympk, Fn3krp, Rab3gap1, Tmed8, Eif4g3, Proser1, Kynu, Dclk2, Slc25a24, Zfp512, Bmpr1a, Anapc7, Slc12a7, Ubr1, Pde7a, Arnt, Mtif2, Bend4, Rnmt,
Tab3, Sptssa, Ext1, Arhgap15, Rbbp6, Hspa4l, Cyp2d26, Zfp592, Tmpo, Nkiras1, Syt2, Foxp4, Tsc22d2, Zdhhc17, Agtpbp1, Armh3, Rpf1, Kpna1, Serpinf2, Plekhh1, Ube2z, Creb1, Acadm, Cdc42, Rab8b,
Irak1, Abcb11, Urb1, Hnrnph1, Plau, Setx, Mrpl28, Heatr1, Mis18bp1, Itgav, Zfp521, Arhgef9, Ralgps1, Fam222a, Arhgap20, Myh9, Clic1, Ep300, Srr, Rars1, Yod1, Fam193a, Atp5f1e, Necap1, Lrrk2,
Rassf3, Klhl42, Bnip1, Mmgt1, Ankrd52, Ces1c, Zmiz1, Heatr5a, Gatad2b, Gcn1, Myo1c, Vamp3, Trrap, Cep97, Xrcc6, Tie1, Abhd14b, Stard9, Hdac2, Tsc1, B3gnt2, Ccnk, Hnrnpab, Rnd3, Tmem135,
Atp6v0b, Wbp1l, Nrxn2, Med8, Fancl, Tm9sf4, Dhrs7, Cstf2t, Ubp1, Irag2, Pzp2, Hapln1, Aldh4a1, Nol10, L3mbtl2, Zbtb44, Atxn1l, Naa25, Zmiz2, Gigyf1, Mtrex, Sec22b, Mcm10, Pan2, Zfta,
Rasgrp1, Etnk1, Ntrk2, Ralbp1, Dennd5a, Btg1, Slain2, Fem1b, Prg4, Gm28035, Dop1a, Baz2a, St8sia4, Gtf2e1, Phf3, Rad21, Acsl1, Fbxw7, Atxn3, Zbtb20, Lmo4, Spata13, Sowahc, Prorp, Uox,
Gzf1, A430005L14Rik, Dipk2a, Pglyrp1, Lig3, Nup210l, Ezh2, Dusp16, Sema4g, Copa, Zc3h12d, Cd74, Rnf113a2, Rnf19b, Epha5, Htt, Mis12, Lamc1, Gsk3a, Tut7, Gata2, Rragc, Lig1, Kidins220, Septin7,
Lrrfip1, Fhip2a, Mocos, Haus6, Mlh1, Snapc3, Psme3, Prmt6, Acap1, Nxt2, Prpf3, Sec62, Angel2, Zng1, Arl6ip1, Qrsl1, Rmi1, St8sia6, Rock1, Zfx, Adgre5, Trip11, Myb, Etfdh, Pim3,
Ltbr, Ptpn3, Abcf3, Ppp1r7, Ets1, Bace2, Ap3s2, Med11, Snx13, Il7r, Coro7, Usp32, Scyl2, Pxylp1, Gpam, Slc16a12, Cad, Stam2, Cdk5rap3, Ipo7, Yeats2, Med6, Mrrf, Ube3a, Cwc25,
Lrrc8a, Wnk1, Rnf216, Dock8, Rnase4, Syt5, Slc5a3, Ciapin1, Srpk1, Gatad1, Fbxl5, Mrpl1, Taf8, Mllt10, Rbbp7, Dcbld1, Adnp, Prr14l, Dcun1d4, Usp14, Ptp4a3, Stag2, Birc3, Ptpra, Atxn7l1,
Swt1, Timp2, Adam17, Foxn3, Rap2b, Mef2a, Zwint, Gosr1, Sorcs2, Ssr3, Mbnl1, Rbm5, Slc38a2, Apaf1, Zfp655, Rpl4, Numb, Otub1, Oasl2, Nagpa, Sp2, Phf2, Arfgef1, Msi2, Rnf220,
Cdk18, Tent4b, Utp15, Sft2d2, Pea15a, Plod1, Dnah7a, Usp38, Abcd3, Negr1, Tbxas1, Fzd3, Ahnak, Arpc4, Tpp2, Atrn, Dnm1l, Fubp3, Ralgapa1, Sap18, Usp28, Ranbp6, Tbc1d20, Fut4, Dmap1,
Wbp2, Cab39l, Zer1, Nmd3, Birc2, Mdn1, Vcpip1, Pla2g6, Ctdp1, Akr1c6, Eif3b, Ccser2, Ero1a, Srgap2, Spice1, Lratd2, Leo1, Fasn, Fbxo33, Papola, Hdgfl3, Cbl, Ndufb7, Tceanc2, Rdh10,
Mphosph8, H6pd, Msl1, Exd2, Ankrd13c, Srebf2, Cdh5, Usp24, Prrc2a, Armc8, Rps6ka1, Socs4, Lipc, Enox2, Rchy1, Xrn2, Prkaa2, Uqcrfs1, Ptpre, C1galt1, Eri1, Eif6, Nnt, Igsf21, Gpkow,
Vbp1, Rab3ip, Cux1, Rnf141, Actn4, Rabgap1, Cfi, Acvr2a, Slc6a11, Sgpp1, Ttyh1, Pias1, Ppip5k2, Nup88, Ddx56, Gimap3, Bcl3, Ech1, Csf1r, Pknox1, Gar1, Kcnd2, Osbpl11, Cbfb, Cd164,
Nub1, Drg1, Abca8b, Cltc, Stox2, Alg2, Nabp1, Tmbim6, Spred1, Ccdc18, Pank3, Srcap, Lyst, Rbl1, Ube2k, Dhx40, Prkd3, Tmem9b, Acox1, Apmap, Lmbr1l, Purb, Timm44, Wapl, Cacna1a,
Cacul1, Cadm1, Trp53bp1, Uqcc6, Alg10, Prrc2c, Ppp1ca, Timm17b, Nup153, Pals1, Get4, Taf4, Brca2, Grk5, Pwwp2a, Atm, Usp34, Pik3ca, Lancl3, Zfp738, Zbtb18, Sema6d, Atad2b, Map4k3, Tbl1xr1,
Kcnb1, Slc4a4, Acadl, Madd, Cdc27, Cyp2c23, Prpf39, Uhrf2, Bche, Arid2, Tox4, Tcf4, Jup, Pros1, Copg1, Ankrd44, Cip2a, Mknk1, Scarf1, Aldoa, Zfp217, Agfg1, Cnot1, Rffl, Utp23,
Garnl3, Melk, Arf3, Pogz, Ddx50, Taf10, Top1mt, Chmp3, Lifr, Rtl5, Chek2, Arrb1, Ikzf2, Dhx35, Ak2, Mtr, Kdm2a, Sowaha, Serpina1e, Ncapg, Kars1, Mturn, Paip2, Dus1l, Cnot10,
Nfe2l2, Csrp2, Nfyb, Ctsb, Nek7, Fbxw11, Naa30, Lrp12, Marchf7, Tnks, Glul, Jade1, Stat3, Yy1, Epc1, Tbc1d10b, Atp1a3, Asf1a, Pdcd6, Jak1, Pitpna, Opa1, Kcnk5, Med14, Ubr5,
Cherp, Cog3, Clk1, Epg5, Septin11, Bltp1, Nr1d2, Slx9, Slc12a4, Pkia, Rnf2, Thoc7, Gpd2, Gpr174, Kif2a, Osbpl8, Nopchap1, Amn1, Tnks2, Slc39a11, Onecut2, Nadk2, Nfatc2, Csnk2a1, Hook3,
Cblb, Mdm4, Traf6, Ireb2, Aff4, Camkk2, Txlna, Brip1, Rgs2, Xab2, Rbbp4, Nfia, Aadat, Pccb, Trim56, Fam149b, Acaa2, Etv3, Kif23, Cyp51, Ikzf4, Acap2, Tox, Slamf7, Rpa1,
Katna1, Pik3c2a, Ell2, Pglyrp2, Tnfrsf8, Fto, Map4k2, Nsmce1, Zmat3, Atr, Ube2q1, Sp100, Syt12, Mal2, Irf1, Prkcd, Ccdc71, Hic1, Serpinf1, Mrpl13, Zfp770, Zfp52, Washc2, Lemd3, Rsf1,
Hars2, Mtdh, Otulin, Atp1b1, Ric1, Rapgef1, B3galnt2, Gm45928, Cant1, Nup155, Wdfy4, Cnot7, Dcaf13, Ap3d1, Spcs2, Nhlrc3, Vgll4, Ddx3y, Lmbrd2, Tmem67, Prpf8, Dtwd2, Cnot6, Mapk8, Aspa,
Map2k4, Ruvbl2, Dmgdh, Huwe1, Polr3c, Ifi47, Vcl, Dlc1, Cav1, Wdr3, Gtf2i, Ptp4a2, Skp2, R3hdm4, Mospd2, Dnajb4, Ccl4, Cdyl, Cttnbp2nl, Ubqln2, Foxj3, Tbpl1, Trim41, Klhl7, Scaf11,
Spry1, Adamts6, Zeb1, Igf2r, Ubap2, Hsph1, Dyrk2, Tmem87b, Hivep3, Faap20, Ppp1r37, Zfr, H3c3, Tmem123, Gdap2, Bub1b, Rsrp1, G6pc1, Ipo11, H2-T24, Zfp292, Ggnbp2, Mrps7, Tmem64, Slc35a3,
Rcc2, Rock2, Ptpa, Atg4b, Efna5, Nhlh2, Sp140, Rc3h1, Nr4a3, Map4, Stk4, Cdip1, Cmtm3, Dst, Epb41l2, Smc5, Acsl3, Hdac8, Xpo1, Hook1, Otud6b, Pgcka1, Cep135, Mpzl3, Mycbp2,
Usf3, Gm37240, Ehhadh, Cd4, Brat1, Pou2f1, Tmem131l, Prpf19, Uqcc1, Arap1, Plg, Strbp, Asic2, Gdi2, Azin1, Epas1, Klhdc3, Akr1c14, Smim8, Cwf19l1, Cndp2, Wipi2, Oas3, Alox5ap, Rapgef5,
Hsp90b1, Gabpb1, Mbd1, Lats2, Rbm27, Orc4, Slc9a6, Tgfb3, Gse1, Son, Tsc2, Taf1d, Tbl3, Kctd12, Exosc3, Camk2a, Ccm2, Ctdspl2, Tmem248, Anapc13, Taf1a, Agk, Gab3, Zdhhc20, Ppp6c,
Zbtb7b, Ociad1, Thoc2, Ppfia1, Rufy3, Rsad2, P4hb, Ptdss1, Trim7, Pon3, Cep44, Supt16, Usp25, Tbl2, Ss18l1, Nfat5, Cd99l2, Arhgap18, Irgm1, Mindy2, Ugdh, Gna13, Mfn1, Ypel5, R3hdm2,
Tnik, Cct3, Herc4, Hal, Asb7, Cipc, Slc24a2, Rnf145, Aup1, Abhd18, Tax1bp1, Plpp2, Cdt1, Brd2, Vapa, Sec24d, Osbpl9, Asgr1, Ppp1r21, Esco1, Dram2, Prpf40a, Trappc8, Gpalpp1, Acsl4,
Cbx5, Ahi1, Rab14, Ugcg, Syt4, Sf3b1, Nova1, Pacs2, Stxbp3, Nosip, Slc25a25, Zfp36, Arhgap32, Edem3, Cyp8b1, Chd7, Axin1, Ube2j1, Otud4, Tmem121b, Lrrc3, Nacc1, Ssx2ip, Scaper, Nucleolin,
Eif4e2, Luc7l, Zmym2, Ubqln1, Tasor2, Micu3, Erg28, Stk40, Ankib1, Clcf1, Itpk1, Fos, Hsd11b1, Mical3, Map4k4, Aldh1l1, Ambra1, Clcn5, Trim27, Rp2, Thap12, Slc4a7, Neo1, Tbk1, Mgarp,
Scrn3, Fundc1, Togaram1, Sec61a1, Cdkn2aip, Itga5, Psmd12, Irf2bpl, Plppr4, Exosc8, Braf, Cds2, Phip, Pms2, Shb, Zbtb37, Plcl2, Atp6ap2, Dmac2, Tcf12, Rtp4, Wwp2, Pacs1, Atp2b1, Uri1,
Emc8, Lrp6, P2ry6, Afm, Rrbp1, Rtn3, Rtn4, Adam9, Uimc1, Zfp597, Galnt1, Sun1, Naprt, Slco3a1, Zxdc, Jak2, Rin3, Slc19a2, Bcap29, Akap13, Iws1, Plaat3, Tubgcp3, Rnf152, Lyz2,
Iqcb1, Arl8b, Stard7, Tut4, Agps, Sgo1, Zfp692, Zfp236, Tpm1, Cep350, Pkp2, Pcm1, Hnrnpul2, Fam20c, Grik3, Pde3b, Ints12, Tmem11, Bphl, Sec16b, Cert1, Fnip1, Cbs, Pigm, Lsm14a,
Hdac7, C2cd3, Tns3, Rapgef6, Elf2, Rab3gap2, Babam2, Kmt5a, Npat, Brd8, Rnf146, Rnf213, Pdk3, Uso1, Piezo2, Cgn, Tmem59, Nup58, Cyp3a13, Flii, Bcl2l13, Anapc1, Sav1, D5Ertd579e, Chd8,
Kmt5c, Hk2, Pcdh10, Rab21, Tut1, Aifm1, Ubxn7, Il16, Dnajc13, Dnajc3, Gna12, Rab11fip2, Prkch, Pdcd11, Aqr, Chst11, Snrpd1, Tlnrd1, Rbm3, Nol9, Mtmr12, Mrc1, Tcirg1, Usp7, Gnptab,
Uap1l1, Slc44a1, Zfp287, Zfp385a, Rab6a, Msra, Mrpl9, Mki67, Ints11, Prr36, Metap2, Tmc6, Ap1ar, Marcks, Ypel2, Pus10, Tlk1, Ube2b, Sec16a, Hif1an, Pole, Bkgd, Aopep, Twsg1, C3,
Eif4e3, Tent5a, Dennd1b, Sh3glb1, Bmal1, Esyt1, Ints8, Iffo1, Mettl21a, Notch2, H1f0, Fam91a1, Map3k2, Echdc1, Zfp143, Mkrn1, Plk1, Dnaaf9, Apoh, Cps1, Eif1ad, Kmt2d, Snap29, Elp3, Mug1,
Mecp2, Ap2a1, Zfp800, Sptbn1, Ces1e, Rfc2, Khsrp, Pdlim5, Elf1, Pcf11, Btg2, Zrsr2, Dpf1, Slc39a9, Rps6ka3, Ang, Retreg1, Pgm2, Cand1, Gak, Cpd, Ddx39a, Dixdc1, Rgs1, Mtpn,
Gnpda2, Tet1, Lin7c, Cpne3, Hlx, Nrgn, Nfxl1, Bub1, Rab1b, Itpr1, Adrm1b, Lpin2, Evi5l, Atf6, Grm5, Ppp6r3, Ddb1, Itga7, H2-Eb1, Cdca7, Zfp275, Degs1, Cenpn, Neurl4, Zfp148,
Jarid2, Mfsd2a, Mylk, Ttc7, Rcor3, Zfp595, Kif1b, Ryk, Cdkal1, Bcl6, Tpm3, Cadps, Pabir2, Srsf11, Sptan1, Fbxo21, Gna11, Frmd4b, Mfn2, Atp5f1a, Smpd2, Grb2, Slitrk4, Tstd2, Ttyh3,
Cd274, Vps8, Anp32e, Zfp646, Znrf3, Parpbp, Diaph1, Antxr2, Fgd6, Tsn, Ints6, Flnb, Tmtc3, Kmt2a, Zfp58, Chrna6, Cdc40, Safb, Tsc22d3, E2f3, Ncdn, Ggta1, Col1a1, Setd5, Zbtb41,
Map4k1, Tex30, Krtcap2, Tor1b, Dtx3l, Abi2, Fpgt, Smc3, Fhip1a, Cenpe, Cgas, Paics, Nin, Bptf, Fip1l1, Kpnb1, Srp19, Abhd17b, Casp2, Myo5a, Ppm1k, Isoc2a, Zfp850, Fads2, Plxnc1,
Sumo3, Plekhm1, Xpo5, Tnfrsf9, Smu1, Vdac1, Arel1, Atp8a1, Pdpk1, Vps13a, Mccc2, Ucp2, Rbm8a, Map2k3, Sult1a1, Dera, Zfp644, Chml, Akirin2, Ncoa7, Kmt2c, Srek1, Rasal3, Lbh, Ctr9,
Lrrc58, Ltn1, Ncapd2, Cd163, Mybl1, Siglec1, Nans, Tube1, Afg3l2, Atraid, Nek1, Iars1, Coxfa4, Mynn, Tmem161a, Rab11fip5, Tle4, Ube2g1, Gpt2, Aatf, Slco1b2, Paxip1, Nsd3, Helb, Gaa,
Trp53inp1, Mat2b, Midn, Eif4g1, Sting1, Apcs, Strap, Hsd3b7, Pfkm, Elk4, Usp36, Smurf2, Slc35b2, Lpin1, Faah, Sptlc1, Rgs5, Egfr, Zbtb11, Tmem68, Zzef1, Tmem176b, Commd4, Uba1, Ctsd,
Ubr3, Pomk, Hmgxb3, Senp2, Rxrg, Agpat4, Tmem60, Kpna4, Lims2, Mthfd1, Med13l, Lrwd1, Siah1a, Aldh7a1, Tbc1d8b, Mex3c, Wdfy2, Sf1, Dbt, Rfx5, Furin, Plxnd1, Gbp4, Arid3a, Nemf,
Zfp472, Vps29, Aadac, Zfp512b, Sec23b, Cpsf6, Sos1, Zc3h13, Ctsl, Pparg, Cers2, Ngly1, Pcgf5, Dnajc14, Adam10, Zhx3, Qtman, Dmxl1, Kif20a, Cdk8, Sbf2, Cds1, Gbp8, Pon2, Cyld,
Mtor, Lrp11, Reps1, Mcmbp, Myt1l, Taf13, P4ha2, Mef2c, Ubfd1, Usp22, Washc4, Pik3ap1, Espl1, Garre1, Apbb2, Cp, Adcy6, Extl3, Zbtb5, Tial1, Stab1, Map1b, Cxadr, Izumo1r, Dzip3,
S100pbp, Crybg3, Wdr82, Mastl, Denr, Rassf5, Nsf, Scara5, Lpcat1, Pcbp2, Nrdc, Gbp2, Slc6a6, Crkl, Rpa2, Vps13d, Ncoa4, Ptprz1, Man2c1, Galnt6, Zfp317, Klf4, Zfp518a, Amigo2, Kantr,
Ogt, Scn2a, Tcp11l2, Rnf41, Trappc2b, Dvl2, Khdrbs1, Pcx, Bltp2, Rgl1, Fars2, Wdr90, Syne1, Ptp4a1, Taco1, Evi2, Pgm2l1, Angptl3, Pex13, Zbtb42, Sgk3, Ptpn4, Ccdc28b, Zfp280d, Tbc1d30,
Rhoq, Wipf2, Atf7ip, Mbtd1, Ino80d, Ap1s3, Csde1, Atg13, Phf6, Bmp2k, Zap70, Gpr68, Poc1b, Kat6b, Gramd1c, Nmral1, Zfp677, Eps15, Kntc1, Bcar3, Tmem243, Zfp759, Arhgap31, Pdhx, Gxylt1,
Farsb, Tnfaip1, Erbin, Smpd4, Tmcc1, Tm9sf3, Ufl1, Gtpbp2, Selenop, Tmem263, Fat3, Nap1l4, Uck2, Snx2, Thoc3, Shisa6, Slco2a1, Nexmif, Irf2bp2, Tead1, Glipr2, Sin3a, Il6ra, Synj1, St13,
Gsk3b, Dcaf7, Osgin1, Ltv1, Asxl2, Ftcd, Ccdc50, Ago2, Ints7, Pkp4, Map2k7, Oxsr1, Fbxo3, Ap1g1, Phaf1, Epha7, Irgm2, Wdr36, Ypel3, Tiparp, Cpeb2, Shcbp1, Epb41l3, Gabra6, Actr6,
C2cd5, Samhd1, Ldlr, Lcp2, Tm9sf2, Med25, Dock9, Esyt2, E2f7, 2610021A01Rik, Hagh, Mzt1, Psme3ip1, Clta, Apex1, Srebf1, Ints4, Csnk2b, Lemd2, Cdc37l1, Dhx15, Pop4, Ecd, Dock2, Pah,
Fgg, Kdm4b, Suco, Dpysl2, Usp9x, Pkn2, Flot2, Zfp606, Adgre1, Pds5b, Cd82, Srp68, Zfp955a, Resf1, Vars1, Med12l, Nrip1, Acod1, Itga6, Nemp1, Nrp2, Slc25a44, Arhgap6, Zkscan3, Itpr3,
Mcm6, Acly, Bnip2, Dcaf12, Rfxank, Srgap3, Sla, Narf, Arrdc1, Sco2, Capza1, Bach2, Nfkb2, Dusp3, Chka, Arhgap5, Mcm3, Srrm2, Capn15, Aco1, P2rx7, Sfr1, Dicer1, Yme1l1, Sf3b3,
Sgpl1, Ppm1b, Mtmr1, Ndufa2, Itm2b, Aebp2, Lasp1, Timm10b, Tpd52, Hyou1, Cntn1, Cnbp, Chdh, D3Ertd751e, G3bp2, Clcn4, Csf2rb, Cpe, Cfl2, Ppil4, Ago1, Cdk11b, Pten, Pmm2, Map3k12,
Upf1, Utp14b, Tardbp, Cyb5b, Lsamp, Senp1, Rcor1, Nif3l1, 5730455P16Rik, Seh1l, Rexo1, Stambpl1, Ncapg2, Zfyve1, Kbtbd2, Iffo2, Fgfr1op2, Crk, Slamf9, Klhl28, Man2a1, Satb1, Ly75, Hmgxb4, Zmynd8,
Phf20, Rbm26, Mapk8ip3, Zfp24, Gmfb, Ehmt1, Adss2, Brk1, Fam8a1, Copg2, Iglon5, Adamtsl3, Asph, Ppig, Cpsf3, Mllt3, Syngap1, Inpp4b, Chm, Zfp652, Arhgap11a, Galnt3, Mgat5, Psma2, Zbtb33,
Slc7a6, Fmo1, Zc3h12c, Ostf1, Apob, Itm2a, Tnfsf4, Igf1r, Aldh3a2, Zmym4, Tet3, Odf2, Fgf2, Pbx2, Ankrd11, Sema4d, Syne2, Dock11, Ssh1, Vamp2, Sf3a1, Ppm1l, Diaph2, Ndrg2, Adora2b,
Ppp1r12a, Mrpl18, Cox17, 1600012H06Rik, E130308A19Rik, Serpini1, Sh3tc1, Tjp1, Aldh9a1, Sacs, Reln, Mmp16, Zfp516, Htr2c, Atp7a, Map3k11, Cdc25a, Llgl1, Eef2, Mms22l, Golga4, Usp42, Ikbkb, Slc36a4, Cnot4,
Arfip2, Ep400, Tacc2, Metap1, Incenp, Tnrc6b, Ralgapb, Eci2, Gosr2, Kdelr2, Ipo9, Gk, Bcl2, Socs3, Nav3, Peak1, Ptpn5, Fem1c, Tent2, Klhl25, Ccnt1, Vasp, Clstn3, Stx5a, Smc1a,
Pcmtd1, Tdrp, Ywhae, Bbx, Hmgcr, Samd9l, Itpr2, Exoc5, Ubap2l, Lrp10, Ptprc, Tgfbr3, Crebrf, Add1, Arhgap12, Wdr37, Plekhm3, Abca1, Tes, Ccr5, Dnase1l3, Arfgap1, Cd28, Ripk1, Plin3,
Stk39, Dcp1a, U2surp, Zfyve16, Ssbp2, Ostc, Coa5, Arid4b, Cep85, Nipbl, Agl, Taok1, Dock5, Kpna6, Garin3, Pdlim1, Nucks1, Rpn1, Scyl3, Hdlbp, Slc25a15, Pgrmc2, Synpr, Acvr1, Dut,
Rcan2, Plek, R3hdm1, Gne, Scfd1, Snx12, Alg8, Nkain1, Ikzf5, Psmb4, Sfxn1, Cd81, Rbms1, Polr3k, Sc5d, Arl2bp, Smg1, Sesn1, Pdia5, Acss1, Shprh, Sestd1, Yaf2, Usp31, Edem1,
Gpd1, Nars1, Ankrd17, Phka2, Ankrd10, Vps13c, Iqgap2, Irf4, Rasa4, Ripk3, Sec24c, Psmg2, Depdc5, Gpatch1, Foxp1, Cct7, Dld, Taf1, Trip12, Zbtb10, Suz12, Top2a, Timeless, Tbccd1, Yes1,
Cyth4, Smtnl2, Tusc3, Cyp11a1, Mier3, Ccnj, Sfrp1, Gfpt1, Gtf2e2, Kdm6a, Septin4, Nup133, Hectd1, Utp14a, Rras, Lypla1, Secisbp2l, Brd1, Arhgef11, Ash2l, Neurl1b, Dnajc16, Idh3b, Nras, Pdlim2,
Cab39, Ip6k2, Pacc1, Aldh1a7, Cog4, Mdfic, Fzd7, Fbxo11, Lamp2, Smim14, Usp8, Atxn10, Sfmbt1, Ice1, Ergic1, Gnb1, Wdr81, Setbp1, Aga, Zbed6, Ankrd42, Appbp2, Rrm1, Col4a2, Kdm7a,
Mapk6, Lcor, Septin2, Lrp1, Cnot9, Sh3bp2, Arhgap27, Macf1, Acbd5, Hapstr1, Spata6, Itpkb, Cggbp1, Myo1f, Slc43a2, Zfp608, Atp13a3, Adh5, Prelid2, Patj, Psmc3, Pigc, Tnfrsf26, Agpat3, Rel,
Klf3, Dnmt1, Tle1, Itfg1, Enah, Wasl, Anp32a, Fah, Fyn, Psen1, Trim37, Rfx3, Foxo3, Crnkl1, Dkc1, Arhgdia, Rnf139, Ncoa3, Mepce, Zfp266, Ksr1, Bag6, Map2, Ptprk, Nup160,
B4galt3, Nfkbid, Erlec1, Maf1, Kdm1a, Ppp2r2d, Pak6, Fhod1, Abhd13, Baz1a, Ikbke, Myo9a, Zfp865, Cyth1, Plagl2, Metrnl, Mlh3, Usp49, Tiam1, Stau2, Manf, Osgep, Fbxl20, Psma7, Sec24a,
Rdx, Galk2, Ubap1, Glce, Xpnpep1, Zfand5, Swap70, Ptprd, Smad3, Heg1, Tfam, Anpep, Kmt5b, Stard5, Ankra2, Stk38, Cth, Zbtb35, Spidr, Rab22a, Zdhhc9, Epb41l1, Akap11, Lonrf1, Ctdsp2,
Rlim, Hells, H2-K1, Glyr1, Cflar, Hgd, Rasa2, Calm2, Canx, Tnfsf8, Ddah1, Sorl1, Atp1b3, Ehd3, Abca7, Fam114a2, Tnfaip3, Stt3b, Hipk1, Hmox1, Mast4, Uty, Vps13b, Peli1, S2bpcox16,
Cdc14b, Ptger4, Clec4f, Phlpp1, Golga3, Dhx9, Gpi1, Ppp2r1b, Zfp407, Gpn2, Pitpnc1, Mitf, Aldh1a1, Nt5dc1, Eloc, Rtl10, Ncstn, Prpf6, Nup205, Tek, Ptms, Ccdc71l, Slc35f5, Ddx47, Cdc23,
Ndfip2, Bcl2l11, Cdc25b, Ctnnb1, Ccng1, Vps45, Diaph3, Ap3b1, Sec14l1, Ss18l2, Hivep2, Mthfd1l, Zfp395, Rapgef2, Hnrnpa2b1, Brpf3, Pcyt2, Kif5c, Hif3a, En2, Wsb1, Pdk1, Slc26a2, Mycbp, Cst3,
Gm20425, Dapk1, Ints2, Nckap1, Anp32b, Cep95, Eif5b, Pcca, Arl6ip5, Pfkfb4, Apoa4, Aimp2, Ddx3x, Rnf38, Afg3l1, Abi1, Ifnar2, Smarcal1, Cog5, Ap1b1, Pcyt1a, Eml4, Agt, Phf8, Ino80b,
P2ry10, Rbm15, Mcl1, Ttc17, Iars2, Hectd4, Chl1, Rab27a, Daam1, Vkorc1l1, Kif14, Hipk3, Zfp280b, Fubp1, Gns, Celf1, Alas1, Wdr11, Rnf14, Emc7, Pgm3, Adam19, Myef2, Rnf111, Creb3l3,
Trappc11, Nfx1, Nsmaf, Usp15, Kras, Nfatc3, Tab2, Ascc3, Ipcef1, Lclat1, Bmpr2, Alb, Cmas, Rtcb, Ostm1, Dync1h1, Cse1l, Slc2a1, Rere, Rps5, Maip1, Rab12, Zscan29, Zfp715, Tcof1,
Itk, Dusp8, F9, Acp2, Foxo1, Chordc1, Aacs, Zfp251, Eif5, Pcmtd2, Map3k5, Kif1a, Sik1, Coq8a, Paip1, Zfp599, Rap2c, Erp29, Eeig1, Nfatc1, Top3a, Usp19, Zbtb1, Exph5, Hc,
Suclg1, Znrf2, Pxk, Brwd3, Kcnb2, Plekhj1, Ankmy2, Zfyve26, Pds5a, Wee1, Cpeb4, Slc25a20, Tkt, Hadha, Etf1, Aass, Copb2, Sit1, Fosl2, Camk2d, Crybg1, Acss2, Pxmp2, Mknk2, Sesn3,
Tmem131, Adgrg1, Cybb, Sema6a, Itgb7, L3mbtl3, Ccny, Sec22a, Tasor, Elovl1, Pnisr, Klhl20, Svil, Camsap2, Vps4b, Snx14, Akna, Acadvl, Ldha, Fkbp7, Adnp2, Dpf2, Parp14, Cdk17, Snx17,
Ing5, Tnrc6c, Nrbf2, Cast, G2e3, Fat2, Herc1, Slc1a2, Stc1, Mtmr4, A630001G21Rik, Rnf19a, Pag1, Brd7, Mb21d2, Arhgap45, Lama5, Tnfrsf1b, Trub1, Zfp710, Hsdl1, Cnot2, Ankrd28, Nbeal1, Myo18a,
Atg2a, Hdhd2, Herc3, Cpne8, Plcl1, Zfyve28, Atl2, Crbn, Arl5b, Ralgps2, Elp1, Pxn, Ptprj, Zfp638, Focad, Matr3, Ctcf, Zfp442, Pgpep1, Zbtb25, Whamm, Nyap2, Akt2, Zcchc24, Gng12,
Rnf34, Ivns1abp, Mob1b, Egr2, Smcr8, Scfd2, Pygb, Nfya, Ccdc181, Calm3, Optn, Bpnt2, Tdp1, Cyth2, Ephb2, Mkln1, Ccpg1, Trim25, Slfn8, Pik3cd, Cep192, Kifbp, Alkbh5, Gfod1, Tpp1,
Bod1l, Rpn2, Vta1, Phc3, Cenpc1, Vamp4, Mfsd1, Psmd1, Mark2, Cib1, Trafd1, Ammecr1l, Tatdn2, Arhgap1, Lsm12, Cul1, Spart, Fxr1, B4galt5, Puf60, Arl6, Cat, Dpys, Abcg2, Lmnb1,
Glod4, Flna, Thrb, Ube4b, Msn, Gltp, Med12, Dennd2d, Aqp11, Herc2, Cd27, Pard6b, Pdss1, Fbxo34, Ttpa, Rpl34, Ppm1g, Il12rb2, Cst7, Mgat4b, Psma1, Pnkd, Mdc1, Abtb2, Tet2,
Dot1l, Pcnt, Tgm1, Chd1, Cdk6, Dgkd, Grn, Lsm3, Phf12, Mtmr7, Lcorl, E2f8, Ormdl3, Preb, Pon1, Comtd1, Fam168b, Ipo5, Nipa2, Bhlhe41, Smarca5, Gm17087, Dipk1a, Shank3, Psmb9,
Akirin1, Uaca, Ulk1, Oit3, Slc2a6, Dhcr24, Kbtbd8, Maneal, Atad5, Edc4, Phf13, Cyrib, Slc33a1, Zfand3, Tbp, Atp2b3, Mrps23, C6, Arih1, Hoga1, Zcchc2, Cdk16, Oat, Csnk1a1, Hes1,
Dab2ip, Dbf4, Capzb, Axl, 3110040N11Rik, 2810459M11Rik, Sik2, Hycc1, Atp5po, Abcg5, Phtf2, Atl3, Pnpla8, Alg11, Lrig1, Ift70b, Evi5, Gpc4, Abcb7, Arid1b, Tigd2, Etnk2, Stat1, Nf1, Tprg1l,
Slc25a13, Tent4a, Il6st, Eif2ak4, Slc35e2, Fpgs, Adra2b, Pex2, Plcxd2, Sdha, Tbc1d4, Polr1h, F13b, Commd10, Qki, Slc25a3, Ppp3cc, Muc2, Itih3, Ap4e1, Srrt, Zcchc7, Sfswap, Ccn1, Ndufc2,
Snn, Anxa5, Pif1, Pafah1b2, Anapc5, Sp3, Gimap6, Ccnf, Crem, Il2ra, Lpxn

Targets supported by HITS-CLIP, Western Blot (1):
- Runx1 (runt related transcription factor 1)

Targets supported by HITS-CLIP, qCLASH (11):
Ankrd26, Atp6v1b2, Ddx1, H1f3, Hipk2, Npepps, Rasa1, Rpa3, Rps6kb1, Taf4b, Txnip

Targets supported by qCLASH (8):
Pcif1 Mtfr2 Gnl1 Ifitm3 Sesn2 Stub1 Pa2g4 Npm1
